Gene list: TG(18:2(9Z,12Z)/18:1(9Z)/20:4(8Z,11Z,14Z,17Z))
Species: Homo sapiens
Database: Harmonizome dataset HMDB Metabolites of Enzymes
Link: http://www.hmdb.ca/metabolites/HMDB52556
Set type: metabolite
Association: protein-metabolite associations by manual literature curation
Measurement: association by literature curation

Genes (34):
SLC27A1 APOE APOA1 LIPA CPT1B MOGAT1 MOGAT3 PNPLA4 PNLIP LPL PLB1 APOC3 DGAT2 MGLL LIPG CD36 PNPLA3 LIPF CPT1A P4HB CEL CES1 PNLIPRP2 MOGAT2 APOB
APOA4 CETP LIPE APOA5 DGAT1 LIPC MTTP CPT2 PNLIPRP1
